presumptive ectoderm
Danio rerio, FishEnrichr library Phenotype GeneRIF Predicted zscore

Set type: genes predicted for the term from their co-expression with genes already linked to it

Genes (85):
- actl6a (actin like 6A)
- bmp2b (bone morphogenetic protein 2b)
- cd2ap (CD2 associated protein)
- sae1 (SUMO1 activating enzyme subunit 1)
- tjp3 (tight junction protein 3)
- bms1 (BMS1 ribosome biogenesis factor)
- cyp26a1 (cytochrome P450 family 26 subfamily A member 1)
- dlx3b (distal-less homeobox 3b)
- cfl1l (cofilin 1 (non-muscle), like)
- her8a (hairy-related 8a)
- rad21a (RAD21 cohesin complex component a)
- wnt5b (wingless-type MMTV integration site family, member 5b)
- tp63 (tumor protein p63)
- fzd7b (frizzled class receptor 7b)
- yap1 (Yes1 associated transcriptional regulator)
- ror2 (receptor tyrosine kinase-like orphan receptor 2)
- arf1 (ARF GTPase 1)
- fbl (fibrillarin rRNA 2'-O-methyltransferase)
- dld (deltaD)
- sp9 (sp9 transcription factor)
- foxi1 (forkhead box i1)
- pard6gb (par-6 family cell polarity regulator gamma b)
- metap2b (methionyl aminopeptidase 2b)
- ctnna1 (catenin alpha 1)
- grhl3 (grainyhead like transcription factor 3)
- apela (apelin receptor early endogenous ligand)
- nucleolin (nucleolin multifunctional protein)
- dpy30 (dpy-30 histone methyltransferase complex regulatory subunit)
- grhl1 (grainyhead like transcription factor 1)
- smo (smoothened, frizzled class receptor)
- lft1 (lefty1)
- alcamb (activated leukocyte cell adhesion molecule b)
- dlx5a (distal-less homeobox 5a)
- elavl1a (ELAV like RNA binding protein 1a)
- fzd7a (frizzled class receptor 7a)
- epcam (epithelial cell adhesion molecule)
- ephb4b (eph receptor B4b)
- cxadr (CXADR cell adhesion molecule)
- snai1a (snail family zinc finger 1a)
- cdx4 (caudal type homeobox 4)
- ajuba (ajuba LIM protein)
- dvl2 (dishevelled segment polarity protein 2)
- ncaph (non-SMC condensin I complex, subunit H)
- tfap2a (transcription factor AP-2 alpha)
- panx1a (pannexin 1a)
- sec31a (SEC31 homolog A, COPII coat complex component)
- wls (Wnt ligand secretion mediator)
- irx7 (iroquois homeobox 7)
- vangl2 (VANGL planar cell polarity protein 2)
- igf2bp1 (insulin like growth factor 2 mRNA binding protein 1)
- gpc4 (glypican 4)
- cers2b (ceramide synthase 2b)
- lamb1a (laminin subunit beta 1a)
- ybx1 (Y box binding protein 1)
- st14a (ST14 transmembrane serine protease matriptase a)
- cemip2 (cell migration inducing hyaluronidase 2)
- rbmx (RNA binding motif protein X-linked)
- selenoh (selenoprotein H)
- net1 (neuroepithelial cell transforming 1)
- esco2 (establishment of sister chromatid cohesion N-acetyltransferase 2)
- jupa (junction plakoglobin a)
- krt8 (keratin 8)
- lum (lumican)
- fgf3 (fibroblast growth factor 3)
- snu13b (SNU13 homolog, small nuclear ribonucleoprotein b (U4/U6.U5))
- ism1 (isthmin 1)
- cldne (claudin e)
- nog1 (noggin 1)
- hes3 (hes family bHLH transcription factor 3)
- rax (retina and anterior neural fold homeobox)
- fgfr1a (fibroblast growth factor receptor 1a)
- crabp2b (cellular retinoic acid binding protein 2, b)
- gspt1l (G1 to S phase transition 1, like)
- gar1 (GAR1 ribonucleoprotein)
- id1 (inhibitor of DNA binding 1, HLH protein)
- pes1 (pescadillo ribosomal biogenesis factor 1)
- nop10 (NOP10 ribonucleoprotein homolog (yeast))
- cdh1 (cadherin 1, type 1, E-cadherin (epithelial))
- sfrp1a (secreted frizzled-related protein 1a)
- ssrp1a (structure specific recognition protein 1a)
- hspb1 (heat shock protein family B (small) member 1)
- ddx39ab (DExD-box helicase 39Ab)
- hdac1 (histone deacetylase 1)
- cdkn1ca (cyclin dependent kinase inhibitor 1Ca)
- smarca4a (SWI/SNF related BAF chromatin remodeling complex subunit ATPase 4a)
